GO term: purinergic nucleotide receptor activity
Species: Sus scrofa
Database: Gene Ontology annotations
Description: Combining with a purine nucleotide and transmitting the signal from one side of the membrane to the other to initiate a change in cell activity.
Identifier: GO:0001614
Synonyms: purinoceptor; purinoreceptor
Parent terms: is a nucleotide receptor activity
Child terms with annotated genes: G protein-coupled purinergic nucleotide receptor activity (12)
Aspect: molecular function
Evidence codes: IEA electronic annotation

Genes annotated directly: enables, IEA (8):
HCAR2, P2RX1, P2RX6, P2RX7, P2RX4, P2RX5, P2RX3, P2RX2

Further genes annotated to more specific terms (12):
- GPR171 (G protein-coupled receptor 171)
- GPR34 (G protein-coupled receptor 34)
- GPR87 (G protein-coupled receptor 87)
- P2RY1 (purinergic receptor P2Y1)
- P2RY11 (purinergic receptor P2Y11)
- P2RY12 (purinergic receptor P2Y12)
- P2RY13 (purinergic receptor P2Y13)
- P2RY14 (purinergic receptor P2Y14)
- P2RY2 (purinergic receptor P2Y2)
- P2RY4 (pyrimidinergic receptor P2Y4)
- P2RY6 (pyrimidinergic receptor P2Y6)
- PTAFR (platelet activating factor receptor)
